bulbus cordis endocardial tube
Mus musculus, Alliance of Genome Resources curated wild-type expression

Identifier: EMAPA:36486
Parent terms: is a endocardial tube; part of bulbus cordis
Child terms with annotated genes: bulbus cordis caudal half endocardial tube (1); bulbus cordis rostral half endocardial tube (1)
Aspect: anatomical structure

Genes expressed here (1):
- Mtus1 (mitochondrial tumor suppressor 1): (TS13, RNA in situ) PMID:24288149

Further genes annotated to more specific terms (1):
- Fn1 (fibronectin 1)
